NUP153
Homo sapiens, miEAA, miRTarBase mature

microRNAs (14):
hsa-let-7b-5p hsa-miR-106b-3p hsa-miR-125a-3p hsa-miR-23a-3p hsa-miR-26b-5p hsa-miR-330-3p hsa-miR-374b-5p hsa-miR-4524b-3p hsa-miR-4696 hsa-miR-552-3p hsa-miR-5680 hsa-miR-6888-5p hsa-miR-744-5p hsa-miR-93-5p
